Organism: Mus musculus
Source: Gene Ontology annotations
Aspect: biological process
Evidence codes: IDA direct assay; IGI genetic interaction; IMP mutant phenotype; ISO sequence orthology; ISS sequence or structural similarity

Genes annotated directly (21):
- Ager (advanced glycosylation end product-specific receptor): acts upstream of or within, IMP (occurs in aortic endothelial cell) PMID:18323529
- Axin1 (axin 1): acts upstream of or within, IDA PMID:12878610; IMP PMID:12878610; IMP PMID:15579909; ISO PMID:17681137
- Fcer1a (Fc receptor, IgE, high affinity I, alpha polypeptide): acts upstream of or within, IDA PMID:9000133
- Fgd2 (FYVE, RhoGEF and PH domain containing 2): acts upstream of or within, IGI with Cdc42 PMID:18838382
- Fgd4 (FYVE, RhoGEF and PH domain containing 4): acts upstream of or within, ISO PMID:9668039
- Fzd4 (frizzled class receptor 4): acts upstream of or within, IGI with Magi3 PMID:15195140; IGI with Vangl2 PMID:15195140
- Fzd5 (frizzled class receptor 5): acts upstream of or within, IDA PMID:15195140
- Fzd8 (frizzled class receptor 8): acts upstream of or within, IDA PMID:15195140
- Ighe (Immunoglobulin heavy constant epsilon): acts upstream of or within, IDA (occurs in mast cell) PMID:9000133
- Magi3: acts upstream of or within, IGI with Fzd4 PMID:15195140; IGI with Vangl2 PMID:15195140
- Map3k4: acts upstream of or within, IMP PMID:12878610 | involved in, IDA PMID:16157600; ISO
- Map3k7: involved in, ISS; ISO
- Mapk8ip3: acts upstream of or within, IDA PMID:15767678
- Sash1 (SAM and SH3 domain containing 1): acts upstream of or within, ISO PMID:23776175
- Syk: acts upstream of or within, IMP (occurs in mast cell) PMID:9000133
- Tirap (toll-interleukin 1 receptor (TIR) domain-containing adaptor protein): acts upstream of or within, ISO PMID:11544529
- Tlr6 (toll-like receptor 6): acts upstream of or within, ISO
- Traf2 (TNF receptor-associated factor 2): involved in, ISS; ISO
- Vangl2 (VANGL planar cell polarity 2): acts upstream of or within, IGI with Fzd4 PMID:15195140; IGI with Magi3 PMID:15195140
- Wnt5a (WNT family member 5A): acts upstream of or within, IDA PMID:19300477; IMP (positively regulates JUN kinase activity) PMID:19300477
- Zeb2 (zinc finger E-box binding homeobox 2): acts upstream of or within, IMP PMID:17644613

Genes annotated directly: involved in, ISO (13):
- Arhgef5 (Rho guanine nucleotide exchange factor 5)
- Map4k2
- Map3k5
- Tnf (tumor necrosis factor)
- Il1b (interleukin 1 beta)
- Map3k11
- Taok3
- Il1rn (interleukin 1 receptor antagonist)
- Ror2 (receptor tyrosine kinase-like orphan receptor 2)
- Map3k10
- Ptk2b
- Tiam1 (T cell lymphoma invasion and metastasis 1)
- Map3k1

Shown not to apply (1):
- Bcl10 (B cell leukemia/lymphoma 10): acts upstream of or within, ISO PMID:10187771

GO term: positive regulation of JUN kinase activity
Any process that activates or increases the frequency, rate or extent of JUN kinase activity.
Identifier: GO:0043507
Synonyms: positive regulation of JUNK activity; up regulation of JNK activity; up-regulation of JNK activity; upregulation of JNK activity
Parent terms: is a positive regulation of MAP kinase activity; is a regulation of JUN kinase activity
